DCAF12 (Homo sapiens): relations recorded in curated interaction databases

DCAF12 interacts with ACACA (BioGRID) [PMID 37689310]; ACACB (BioGRID) [PMID 37689310]; AHDC1 (BioGRID) [PMID 37689310]; AIP (BioGRID) [PMID 37689310]; ARG1 (BioGRID) [PMID 37689310]; ARL6IP4 (BioGRID) [PMID 37689310]; ATP5F1A (BioGRID) [PMID 37689310]; BAZ2B (BioGRID) [PMID 37689310]; BEND3 (BioGRID) [PMID 37689310]; BIRC2 (IntAct/BioGRID) [PMID 28514442, 33961781]; BIRC6 (IntAct/BioGRID) [PMID 28514442, 33961781]; BMPR1B (BIND/HPRD) [PMID 15761153]; BRCA2 (BioGRID) [PMID 37689310]; C9orf40 (BioGRID) [PMID 37689310]; CASP14 (BioGRID) [PMID 37689310]; CCT2 (BioGRID) [PMID 33961781, 37689310]; CCT3 (IntAct/BioGRID) [PMID 28514442, 33961781]; CCT5 (BioGRID) [PMID 33961781, 37689310]; CCT7 (IntAct/BioGRID) [PMID 28514442, 33961781]; CDC37 (BioGRID) [PMID 37689310]; CHD6 (BioGRID) [PMID 37689310]; CLSPN (BioGRID) [PMID 37689310]; COPS5 (IntAct/BioGRID) [PMID 21145461]; COPS6 (IntAct/BioGRID) [PMID 21145461]; CUL1 (BioGRID) [PMID 34237211].
DCAF12 interacts with CUL4A (IntAct/BioGRID) [PMID 16964240, 21145461, 31973889]; CUL4B (IntAct/BioGRID) [PMID 21145461, 31973889]; DCAF1 (BioGRID) [PMID 37689310]; DCD (BioGRID) [PMID 37689310]; DDA1 (BioGRID) [PMID 19295130]; DDB1 (IntAct/DIP/BioGRID) [PMID 16949367, 16964240, 19966799, 35271311]; DDX17 (BioGRID) [PMID 37689310]; DSC1 (BioGRID) [PMID 37689310]; DSG1 (BioGRID) [PMID 37689310]; DSP (BioGRID) [PMID 37689310]; ELAVL1 (BioGRID) [PMID 19322201]; EP400 (BioGRID) [PMID 37689310]; FBL (BioGRID) [PMID 37689310]; FLNA (BioGRID) [PMID 37689310]; GNB2 (BioGRID) [PMID 37689310]; GOLIM4 (IntAct/BioGRID) [PMID 28514442, 33961781]; GPATCH1 (BioGRID) [PMID 37689310]; H1-4 (BioGRID) [PMID 37689310]; HIVEP1 (BioGRID) [PMID 37689310]; HLTF (BioGRID) [PMID 37689310]; INTS13 (BioGRID) [PMID 37689310]; JUP (BioGRID) [PMID 37689310]; KDM2A (BioGRID) [PMID 37689310]; KIF20B (BioGRID) [PMID 37689310]; KNL1 (BioGRID) [PMID 37689310].
DCAF12 interacts with KPNA3 (BioGRID) [PMID 37689310]; LUC7L2 (BioGRID) [PMID 37689310]; MAGEA3 (BioGRID) [PMID 31267705]; MBNL1 (BioGRID) [PMID 37689310]; MBOAT7 (BioGRID) [PMID 37689310]; MCM7 (BioGRID) [PMID 37689310]; MCMBP (IntAct/BioGRID) [PMID 28514442, 33961781]; MED23 (BioGRID) [PMID 37689310]; MOV10 (IntAct/BioGRID) [PMID 28514442, 33961781]; MPHOSPH10 (BioGRID) [PMID 37689310]; MSRB3 (BioGRID) [PMID 37689310]; MTA1 (BioGRID) [PMID 37689310]; NCOR2 (BioGRID) [PMID 37689310]; NOB1 (BioGRID) [PMID 37689310]; NUDCD2 (BioGRID) [PMID 37689310]; PAF1 (BioGRID) [PMID 37689310]; PCCB (BioGRID) [PMID 37689310]; PDCL3 (BioGRID) [PMID 33961781]; PDIA6 (BioGRID) [PMID 37689310]; PFDN2 (IntAct/BioGRID) [PMID 28514442, 33961781]; PFDN4 (BioGRID) [PMID 37689310]; PFDN5 (BioGRID) [PMID 37689310]; PFDN6 (BioGRID) [PMID 37689310]; POLD1 (BioGRID) [PMID 37689310]; PRDX2 (BioGRID) [PMID 37689310].
DCAF12 interacts with RACK1 (BioGRID) [PMID 37689310]; RBM14 (BioGRID) [PMID 37689310]; RBM39 (BioGRID) [PMID 37689310]; RIGI (BioGRID) [PMID 32513696]; RIN1 (BioGRID) [PMID 37689310]; RPL9 (BioGRID) [PMID 37689310]; RPL9P7 (BioGRID) [PMID 37689310]; RPL9P8 (BioGRID) [PMID 37689310]; RPS4X (BioGRID) [PMID 37689310]; S100A9 (BioGRID) [PMID 37689310]; SERPINB12 (BioGRID) [PMID 37689310]; SETD2 (BioGRID) [PMID 37689310]; SHARPIN (BioGRID) [PMID 28775156, 33961781]; SRSF7 (BioGRID) [PMID 37689310]; TCOF1 (BioGRID) [PMID 37689310]; TGFBR1 (BIND) [PMID 15761153]; TGOLN2 (BioGRID) [PMID 35696571]; TP53 (BioGRID) [PMID 32807901]; TTC4 (BioGRID) [PMID 37689310]; TUBA3C (IntAct/BioGRID) [PMID 28514442, 33961781]; TUBA3D (IntAct) [PMID 28514442]; TXN (BioGRID) [PMID 37689310]; TXNDC12 (BioGRID) [PMID 37689310]; UBR5 (BioGRID) [PMID 37689310]; UQCRC2 (BioGRID) [PMID 37689310].
DCAF12 interacts with VBP1 (BioGRID) [PMID 37689310]; VPS35 (BioGRID) [PMID 35271311]; WWTR1 (BioGRID) [PMID 31857346]; XIAP (IntAct/BioGRID) [PMID 28514442, 33961781]; YAP1 (BioGRID) [PMID 31857346]; YY1AP1 (IntAct/BioGRID) [PMID 28514442]; ZFHX3 (BioGRID) [PMID 37689310]; ZMYM1 (BioGRID) [PMID 37689310]; ZZEF1 (IntAct/BioGRID) [PMID 28514442].
DCAF12 is in a complex with CUL4A (IntAct) [PMID 14681455, 16949367, 31267705, 32627813, 33869224, 34065512]; CUL4B (IntAct) [PMID 14681455, 16949367, 31267705, 32627813, 33869224, 34065512]; DDB1 (IntAct) [PMID 14681455, 16949367, 31267705, 32627813, 33869224, 34065512]; RBX1 (IntAct) [PMID 14681455, 16949367, 31267705, 32627813, 33869224, 34065512].